Disease: Familial LCAT deficiency
Species: Homo sapiens
Database: DisGeNET, all sources
UMLS: C4087498
Class: Disease or Syndrome

Score 0.3 or more (1):
- APOA1 (apolipoprotein A1)

Score 0.1 to 0.3 (1):
- LCAT (lecithin-cholesterol acyltransferase)

Score below 0.1, mostly text-mined (6):
- APOB (apolipoprotein B)
- ALB (albumin)
- APOE (apolipoprotein E)
- CAD (carbamoyl-phosphate synthetase 2, aspartate transcarbamylase, and dihydroorotase)
- LPAR1 (lysophosphatidic acid receptor 1)
- GPR162 (G protein-coupled receptor 162)
